# Carbon tetrachloride

Organism: Mus musculus
Source: miEAA, SM2miR mature

microRNAs (1):
mmu-miR-302b-3p
